Organism: Homo sapiens
Source: DoRothEA, low-confidence levels D and E
Confidence scale: A (highest, curated) to E (lowest, predicted from motifs or co-expression)

Confidence E, negative mode of regulation (263):
ZKSCAN4 DIDO1 ZNF396 MTERF2 S100PBP NDUFAF6 ZNF789 ZNF599 ARFGAP2 FOSL1 ZSCAN25 UPF3A ZNF491 SPRYD4 KIN CBR4 ZNF658 COPS7B RNPEP N4BP2L2 ANKRD49 HARS2 PTGR2 HMGN3 ZNF133
HEXIM2 PEX1 PARP2 ZNF585B ZNF572 ZNF529 ZNF169 SPIN3 ZBTB26 ZNF302 ZNF790 ZNF441 ZNF419 HNRNPA1L2 ZNF528 LRIG2 ANXA9 ZNF793 KAT14 MTF2 RELCH SAXO6 LTO1 FAM228B ZNF182
PSME3IP1 TTC31 ZNF665 ZNF497 COQ6 ZNF417 ZIK1 ZNF776 LYPLAL1 C8orf44 ZBED8L PPP1R3E ZNF429 THAP6 MTERF4 ZNF33A ZSCAN30 AHSA2P FCSK TNRC6A DUS4L IQCC ZNF180 ZNF662 FAHD2A
NBPF11 LCA5L COX11 FRS3 RCOR3 C15orf40 CARF EFCAB7 SETD6 MFSD8 VPS52 ASAH2B TTC12 ERMARD ZSCAN12 ZNF175 NSMCE4A ZNF440 THUMPD2 ARMCX4 ZNF682 ZNF140 METTL25B AK9 ZNF84
ZNF546 ZC3H8 ZNF875 MTERF1 ZNF251 TRIM13 ZNF75D TTC17 RABL2A TCEANC ZBED5 TMED4 TRMT10B RBM45 CSAD ZNF502 TMEM116 MRS2 CYP2R1 SETD4 PPWD1 ZNF446 L3MBTL1 MTX3 TTC34
ACP6 SCYL3 ANKMY1 ZNF224 FBXO22 CCDC122 C2orf15 EPX ANKZF1 ETAA1 RBM39 ENOSF1 MAPKAPK5 CAPS2 ZNF554 ZSCAN32 ZNF225 ZNF415 ZNF383 ZFP30 IFT81 RNPC3 EDRF1 ZNF439 ZNF605
C11orf71 PAN3 ZKSCAN3 TTC32 CCDC191 ZNF345 NUDT12 COA5 ZNF530 ZNF75A ZNF43 AGBL3 ZNF671 ZNF839 DDX17 ZNF253 METTL3 NUDT6 METTL17 CLK4 WDR88 C2orf68 MTHFD2L ZNF7 ZFP28
ZNF549 POC5 VN1R1 SH2B1 ZNF596 ZMYM6 ZNF211 DUSP28 ZNF33B CLK2 ZNF782 SEPSECS ZNF226 ZNF527 NUTM2D ZNF268 SLF2 ZNF19 ZNF701 CUL5 PATZ1 SAXO2 MKS1 SLC2A11 BBS4
SNX15 RWDD3 COMMD3 ZMYM1 EPM2AIP1 RNF170 TAS2R4 ZNF256 TIA1 PIGB POLI ZNF594 ZNF136 EFHC1 GTF2IRD2 COX18 SETDB1 NR2C2 ZSCAN16 ZNF418 RSBN1L ZNF717 KRIT1 RBM43 ZNF3
C17orf75 RALGPS1 ZNF544 ZDHHC6 ANGEL2 CTPS2 NRDE2 ZNF785 COX19 MLH3 ZNF773 CLHC1 INCA1 GOLGA1 TCTN1 NUDT13 ZNF212 CEP44 ZFP14 ZNF461 ZRANB2 ZNF507 ZFP62 ZNF577 DMAC2L
WBP2NL ZNF18 SIRT3 GOPC EID2B TMEM80 ZNF112 AGK GIGYF1 LETMD1 PDE6C ALG10B GPALPP1

Transcription factor: ZNF606 (zinc finger protein 606)
